Organism: Homo sapiens
Source: miEAA, NPInter mature

microRNAs (1):
hsa-miR-668-3p

microRNA set: NONHSAG051277
